GOBP_MAST_CELL_ACTIVATION
Mus musculus, MSigDB 2026.2.Mm, GO biological process

mast cell activation

Exact source: GO:0045576

Members (84):
- D6Wsu163e
- Ptpre (protein tyrosine phosphatase receptor type E)
- Gab2 (growth factor receptor bound protein 2-associated protein 2)
- Fcer1g (Fc receptor, IgE, high affinity I, gamma polypeptide)
- Pdpk1 (3-phosphoinositide dependent protein kinase 1)
- Il13ra2 (interleukin 13 receptor, alpha 2)
- Cd84 (CD84 antigen)
- Cnr1 (cannabinoid receptor 1)
- Fcgr3 (Fc receptor, IgG, low affinity III)
- Stxbp1 (syntaxin binding protein 1)
- Btk (Bruton agammaglobulinemia tyrosine kinase)
- Milr1 (mast cell immunoglobulin like receptor 1)
- Cbl (Cbl proto-oncogene)
- Rhoh (ras homolog family member H)
- Clnk (cytokine-dependent hematopoietic cell linker)
- Fgr (FGR proto-oncogene, Src family tyrosine kinase)
- Fcer1a (Fc receptor, IgE, high affinity I, alpha polypeptide)
- Rabgef1 (RAB guanine nucleotide exchange factor (GEF) 1)
- Sphk2 (sphingosine kinase 2)
- Stxbp2 (syntaxin binding protein 2)
- Gnaq (guanine nucleotide binding protein, alpha q polypeptide)
- Mrgprb1 (MAS-related GPR, member B1)
- Tac1 (tachykinin 1)
- Lcp2 (lymphocyte cytosolic protein 2)
- Pld2 (phospholipase D2)
- Fer (FER tyrosine kinase)
- Rab44 (RAB44, member RAS oncogene family)
- Foxf1 (forkhead box F1)
- Adora3 (adenosine A3 receptor)
- Cnr2 (cannabinoid receptor 2)
- Plscr1 (phospholipid scramblase 1)
- Ndrg1 (N-myc downstream regulated gene 1)
- Vamp8 (vesicle-associated membrane protein 8)
- Crhr1 (corticotropin releasing hormone receptor 1)
- Lilrb4b (leukocyte immunoglobulin-like receptor, subfamily B, member 4B)
- Snap23 (synaptosomal-associated protein 23)
- Il4ra (interleukin 4 receptor, alpha)
- Mrgprb2 (MAS-related GPR, member B2)
- Gpr15lg (G protein coupled receptor 15 ligand)
- Fes (Fes proto-oncogene, tyrosine kinase)
- Snx4 (sorting nexin 4)
- Ptpn6 (protein tyrosine phosphatase, non-receptor type 6)
- Slc18a2 (solute carrier family 18 (vesicular monoamine), member 2)
- Scn11a (sodium channel, voltage-gated, type XI, alpha)
- Mrgprx2 (MAS-related GPR, member X2)
- Timd6 (T cell immunoglobulin and mucin domain containing 6)
- Cftr (CF transmembrane conductance regulator)
- Gnai1 (G protein subunit alpha i1)
- Ighe (Immunoglobulin heavy constant epsilon)
- Adora2b (adenosine A2b receptor)
- Kit (Kit proto-oncogene receptor tyrosine kinase)
- Cd226 (CD226 antigen)
- Bcl10 (B cell leukemia/lymphoma 10)
- Timd2 (T cell immunoglobulin and mucin domain containing 2)
- Cd300lb (CD300 molecule like family member B)
- Ms4a2 (membrane-spanning 4-domains, subfamily A, member 2)
- Cd300lf (CD300 molecule like family member F)
- Grp (gastrin releasing peptide)
- Hmox1 (heme oxygenase 1)
- Pla2g3 (phospholipase A2, group III)
- Plscr2 (phospholipid scramblase 2)
- Crlf2 (cytokine receptor-like factor 2)
- Nectin2 (nectin cell adhesion molecule 2)
- Enpp3 (ectonucleotide pyrophosphatase/phosphodiesterase 3)
- Rac2 (Rac family small GTPase 2)
- Cd300a (CD300A molecule)
- Havcr1 (hepatitis A virus cellular receptor 1)
- Lilrb4a (leukocyte immunoglobulin-like receptor, subfamily B, member 4A)
- Nr4a3 (nuclear receptor subfamily 4, group A, member 3)
- Rasgrp1 (RAS guanyl releasing protein 1)
- Timd5 (T cell immunoglobulin and mucin domain containing 5)
- Gata2 (GATA binding protein 2)
- Syk (spleen tyrosine kinase)
- Cd48 (CD48 antigen)
- Ighm (immunoglobulin heavy constant mu)
- Tlr4 (toll-like receptor 4)
- Chga (chromogranin A)
- Ywhaz (tyrosine 3-monooxygenase/tryptophan 5-monooxygenase activation protein, zeta polypeptide)
- Gata1 (GATA binding protein 1)
- Il13 (interleukin 13)
- Tslp (thymic stromal lymphopoietin)
- Il4 (interleukin 4)
- Lyn (Lyn proto-oncogene, Src family tyrosine kinase)
- Unc13d (unc-13 homolog D)
